PMC4597608-12979 2015 42 MOESM2 ESM.xls-down Q3 Vs Q4-Unnamed 13
Homo sapiens, Enrichr library Rummagene signatures

Study: PMC4597608
Set type: gene sets mined from supplementary tables of open-access papers
Resource: https://rummagene.com/

Labelled down (246):
ABCC1, ACACA, ACACB, ADAMTS17, ADGRA3, ADK, AFF3, AHCY, AIG1, ALDH7A1, AMBRA1, APBB2, APLF, ARHGEF4, ATE1, ATIC, ATRX, AXIN1, BACH2, BBS4, BCLAF1, BICD2, BICRAL, BLNK, BMP2K,
BRCA1, CAMK4, CAPG, CAPRIN1, CARM1, CCDC66, CFAP251, CNOT7, CNOT9, CNPY3, COPA, CPNE1, CSE1L, CSRNP2, DAGLB, DAPK1, DDX11, DDX11L8, DDX12P, DDX6, DHCR24, DHX34, DLG1, DLGAP1, DNAH14,
DNMT3B, DUSP22, ELOC, ELP2, EML2, EML4, ERGIC1, ETFRF1, FAM53B, FASTK, FLI1, FLNB, FOXN3, FRYL, GALNT17, GCLC, GLI1, GLIS3, GLT1D1, GPI, GPT2, GRB10, GTF2I, HECW1, HERC2,
HSDL2, IARS1, IL20RB, INTS12, INTS4, IPO7, IST1, ITGB6, ITGB8, ITPK1, KDM2A, KDM4B, KIF17, KIF26B, KLHL20, LDLRAD4, LEPROTL1, LITAF, LMTK2, LPAR1, LSM14A, MAN1A2, MAN2B2, MAP2K2, MAP4K2,
MAT2B, MFN2, MFSD11, MGAT5B, MOCOS, MRPL4, MTREX, MTUS1, MYH9, MYO10, NBEA, NDST1, NDUFB2, NEK6, NEK9, NFXL1, NPAS2, NPHP4, NPLOC4, NRIP1, NUP153, NUP62CL, ORC5, PARP8, PCGF1,
PCNX2, PDE8A, PDGFRA, PEDS1, PEDS1-UBE2V1, PGLS, PHTF1, PHYKPL, PIGB, PIPOX, PKD2, PLTP, POGZ, POMT1, POPDC1, PPP4R3A, PREX1, PRMT5, PSMF1, PTBP3, PTGES2, PTPN14, PUM1, QDPR, QSER1,
RAB3GAP1, RAB3IP, RABL2A, RABL2B, RANBP9, RANGAP1, RB1CC1, RBM33, RDH11, RERE, RFC4, RFWD3, RNF111, RPL23A, RRBP1, RSBN1L, SATB2, SCARB1, SDHC, SEC24A, SEPHS1, SETBP1, SLC22A23, SLC25A15, SLC35F5,
SLC38A10, SLC71A2, SLC7A6, SLC9D1, SLF2, SMARCC1, SMG6, SPATS2L, SPG7, SPIDR, SPIN1, SPRED2, SS18, SSBP3, ST6GALNAC3, STARD10, STK3, STK40, STRBP, STT3A, SUN1, SUPT20H, TAF4B, TASOR2, TBC1D1,
TBC1D22A, TCF4, TENT2, TET2, TFRC, TKT, TLE4, TM9SF2, TMCC1, TMEM106B, TMEM259, TMEM67, TNKS, TNS2, TOX2, TPTE, TPTE2, TRAPPC10, TRAPPC8, TRIM35, TSG101, TTBK2, TTC39C, TUBGCP5, UBAC2,
UBAP2, UBE2I, UBE2L3, UBE2L5, USP13, USP22, UTP4, UXS1, VAPA, VPS35L, WDHD1, WDR27, WDR7, WTIP, XPO6, ZBTB46, ZC3H7A, ZDHHC4, ZFC3H1, ZNF521, ZUP1
